# PMC3145766-pone.0022856.s007.xlsx-Down-reg-overrep-bp-BINGO-Unnamed 107

Organism: Homo sapiens
Source: Enrichr library Rummagene signatures
Set type: gene sets mined from supplementary tables of open-access papers
Resource: https://rummagene.com/

Labelled down (10):
- RAB17 (RAB17, member RAS oncogene family)
- WDR4 (WDR4 tRNA N7-guanosine methyltransferase non-catalytic subunit)
- GREB1L (GREB1 like retinoic acid receptor coactivator)
- ENTR1 (endosome associated trafficking regulator 1)
- IGF2R (insulin like growth factor 2 receptor)
- MOCS1 (molybdenum cofactor synthesis 1)
- INTS8 (integrator complex subunit 8)
- SNAP23 (synaptosome associated protein 23)
- EXOSC2 (exosome component 2)
- MYH9 (myosin heavy chain 9)

Study: PMC3145766
